Norman-Roberts syndrome
Mus musculus, Alliance of Genome Resources disease annotations

A lissencephaly that has material basis in homozygous mutation in the gene encoding reelin (RELN) on chromosome 7q22.

Identifier: DOID:0060902
Synonyms: LIS2; lissencephaly 2; lissencephaly 2 (Norman-Roberts type); lissencephaly syndrome, Norman-Roberts type; Norman-Roberts lissencephaly syndrome
Parent terms: is a lissencephaly; is a autosomal recessive disease; is a syndrome
Evidence codes: IEA electronic annotation

Associated genes (1):
- Reln (reelin): implicated via orthology, IEA based on RELN (Hsa)
